Organism: Homo sapiens
Source: Harmonizome dataset PFOCR Pathway Figure Associations 2023
Set type: pathway

Genes (7):
LAMB1 HCN2 MMP9 EPHB4 CCN2 RECK ITGB6

Set: PMC2063513__F6
Gene Expression in Human Hippocampus from Cocaine Abusers Identifies Genes which Regulate Extracellular Matrix Remodeling (Pathway Figure Optical Character Recognition, )
Study: PMC2063513
Link: https://pfocr.wikipathways.org/figures/PMC2063513__F6.html
